Gene list: CLN4B disease ORPHA:228343
Species: Homo sapiens
Database: Enrichr library Orphanet Augmented 2021
Set type: genes associated with a disease
Resource: http://www.orphadata.org/

Genes (101):
- FZR1 (fizzy and cell division cycle 20 related 1)
- ANAPC2 (anaphase promoting complex subunit 2)
- CLCN7 (Cl-/H+ antiporter 7)
- PLEKHM2 (pleckstrin homology and RUN domain containing M2)
- GNB2 (G protein subunit beta 2)
- SH3BP5L (SH3 binding domain protein 5 like)
- ZNF865 (zinc finger protein 865)
- AXIN1 (axin 1)
- MAFK (MAF bZIP transcription factor K)
- DNAJB2 (DnaJ heat shock protein family (Hsp40) member B2)
- DNAJC5 (DnaJ heat shock protein family (Hsp40) member C5)
- U2AF2 (U2 small nuclear RNA auxiliary factor 2)
- DGKQ (diacylglycerol kinase theta)
- TRAPPC14 (trafficking protein particle complex subunit 14)
- MAP7D1 (MAP7 domain containing 1)
- NCLN (nicalin)
- TBC1D10B (TBC1 domain family member 10B)
- PWWP2B (PWWP domain containing 2B)
- GMEB2 (glucocorticoid modulatory element binding protein 2)
- RAB40C (RAB40C, member RAS oncogene family)
- ZBTB22 (zinc finger and BTB domain containing 22)
- TPRN (taperin)
- OGFR (opioid growth factor receptor)
- PNPLA6 (patatin like domain 6, lysophospholipase)
- TMEM184B (transmembrane protein 184B)
- INTS1 (integrator complex subunit 1)
- SPRN (shadow of prion protein)
- PPP1R37 (protein phosphatase 1 regulatory subunit 37)
- CANT1 (calcium activated nucleotidase 1)
- ZNF787 (zinc finger protein 787)
- ABHD16B (abhydrolase domain containing 16B)
- BTBD2 (BTB domain containing 2)
- FBXL19 (F-box and leucine rich repeat protein 19)
- ABHD8 (abhydrolase domain containing 8)
- MAPK3 (mitogen-activated protein kinase 3)
- MYPOP (Myb related transcription factor, partner of profilin)
- CENPB (centromere protein B)
- CIC (capicua transcriptional repressor)
- NACC1 (nucleus accumbens associated 1)
- GRINA (glutamate ionotropic receptor NMDA type subunit associated protein 1)
- ZNF316 (zinc finger protein 316)
- FKBP8 (FKBP prolyl isomerase 8)
- NELFB (negative elongation factor complex member B)
- VPS37C (VPS37C subunit of ESCRT-I)
- PPP1R12C (protein phosphatase 1 regulatory subunit 12C)
- MBOAT7 (membrane bound acylglycerophosphatidylinositol O-acyltransferase MBOAT7)
- DVL1 (dishevelled segment polarity protein 1)
- RNF40 (ring finger protein 40)
- RAB35 (RAB35, member RAS oncogene family)
- GIT1 (GIT ArfGAP 1)
- CSNK1G2 (casein kinase 1 gamma 2)
- BAHD1 (bromo adjacent homology domain containing 1)
- IP6K1 (inositol hexakisphosphate kinase 1)
- ATP13A2 (ATPase cation transporting 13A2)
- CHMP4B (charged multivesicular body protein 4B)
- SCYL1 (SCY1 like pseudokinase 1)
- AKT1 (AKT serine/threonine kinase 1)
- RPS6KA4 (ribosomal protein S6 kinase A4)
- TEKTIP1 (tektin bundle interacting protein 1)
- KIFC2 (kinesin family member C2)
- ZNF282 (zinc finger protein 282)
- ARFGAP1 (ARF GTPase activating protein 1)
- REXO1 (RNA exonuclease 1 homolog)
- PCNX3 (pecanex 3)
- CHPF2 (chondroitin polymerizing factor 2)
- LSM14B (LSM family member 14B)
- AP2A1 (adaptor related protein complex 2 subunit alpha 1)
- ZNF653 (zinc finger protein 653)
- SLC27A4 (solute carrier family 27 member 4)
- SBF1 (SET binding factor 1)
- EVI5L (ecotropic viral integration site 5 like)
- PITPNM1 (phosphatidylinositol transfer protein membrane associated 1)
- SBNO2 (strawberry notch homolog 2)
- TAOK2 (TAO kinase 2)
- DGCR2 (DiGeorge syndrome critical region gene 2)
- TMEM250 (transmembrane protein 250)
- MLLT1 (MLLT1 super elongation complex subunit)
- KLF16 (KLF transcription factor 16)
- NEURL4 (neuralized E3 ubiquitin protein ligase 4)
- ATXN7L3 (ataxin 7 like 3)
- AGAP3 (ArfGAP with GTPase domain, ankyrin repeat and PH domain 3)
- IRF2BP1 (interferon regulatory factor 2 binding protein 1)
- PELI3 (pellino E3 ubiquitin protein ligase family member 3)
- ARHGEF18 (Rho/Rac guanine nucleotide exchange factor 18)
- SLC25A22 (solute carrier family 25 member 22)
- PPP1R9B (protein phosphatase 1 regulatory subunit 9B)
- SIRT6 (sirtuin 6)
- SCAF1 (SR-related CTD associated factor 1)
- MAP3K10 (mitogen-activated protein kinase kinase kinase 10)
- CLSTN1 (calsyntenin 1)
- AP1B1 (adaptor related protein complex 1 subunit beta 1)
- ZNF710 (zinc finger protein 710)
- NIBAN2 (niban apoptosis regulator 2)
- ERF (ETS2 repressor factor)
- ACAP3 (ArfGAP with coiled-coil, ankyrin repeat and PH domains 3)
- BAG6 (BAG cochaperone 6)
- SH2B1 (SH2B adaptor protein 1)
- TRAF7 (TNF receptor associated factor 7)
- PLPPR2 (phospholipid phosphatase related 2)
- SCRIB (scribble planar cell polarity protein)
- UPF1 (UPF1 RNA helicase and ATPase)
